# Familial aplasia of the vermis

Organism: Homo sapiens
Source: Enrichr library DisGeNET
Set type: genes associated with a disease
Resource: https://www.disgenet.org

Genes (62):
- OFD1 (OFD1 centriole and centriolar satellite protein)
- DVL1 (dishevelled segment polarity protein 1)
- KIAA0586 (KIAA0586)
- HYLS1 (HYLS1 centriolar and ciliogenesis associated)
- IFT172 (intraflagellar transport 172)
- TCTN3 (tectonic family member 3)
- IFT38 (intraflagellar transport 38)
- ARMC9 (armadillo repeat containing 9)
- MLRL (Myeloid leukemia-related gene (myeloid tumor suppressor))
- PDE6D (phosphodiesterase 6D)
- CELSR2 (cadherin EGF LAG seven-pass G-type receptor 2)
- TMEM216 (transmembrane protein 216)
- ARL3 (ARF like GTPase 3)
- BPIFA4P (BPI fold containing family A member 4, pseudogene)
- MKKS (MKKS centrosomal shuttling protein)
- CEP104 (centrosomal protein 104)
- B9D2 (B9 domain containing 2)
- TCTN2 (tectonic family member 2)
- CEP290 (centrosomal protein 290)
- B9D1 (B9 domain containing 1)
- NPHP4 (nephrocystin 4)
- TMEM67 (transmembrane protein 67)
- RPGRIP1L (RPGRIP1 like)
- MVK (mevalonate kinase)
- RNU4ATAC (RNA, U4atac small nuclear)
- RPGRIP1 (RPGR interacting protein 1)
- HAP1 (huntingtin associated protein 1)
- TMEM231 (transmembrane protein 231)
- ARL13B (ARF like GTPase 13B)
- TMEM107 (transmembrane protein 107)
- RAC2 (Rac family small GTPase 2)
- CEND1 (cell cycle exit and neuronal differentiation 1)
- JBS (Jacobsen syndrome)
- C2CD3 (C2 domain containing 3 centriole elongation regulator)
- TMEM237 (transmembrane protein 237)
- TFAP2A (transcription factor AP-2 alpha)
- CPLANE1 (ciliogenesis and planar polarity effector complex subunit 1)
- KATNIP (katanin interacting protein)
- TIMM8A (translocase of inner mitochondrial membrane 8A)
- KIAA0753 (KIAA0753)
- TCTN1 (tectonic family member 1)
- AHI1 (Abelson helper integration site 1)
- ALX4 (ALX homeobox 4)
- SUFU (SUFU negative regulator of hedgehog signaling)
- RASA1 (RAS p21 protein activator 1)
- CSPP1 (centrosome and spindle pole associated protein 1)
- KIF7 (kinesin family member 7)
- CNTLN (centlein)
- CC2D2A (coiled-coil and C2 domain containing 2A)
- CEP41 (centrosomal protein 41)
- LCA5 (lebercilin LCA5)
- MKS1 (MKS transition zone complex subunit 1)
- NPHP1 (nephrocystin 1)
- ATF4 (activating transcription factor 4)
- INPP5E (inositol polyphosphate-5-phosphatase E)
- PIBF1 (progesterone immunomodulatory binding factor 1)
- RGS6 (regulator of G protein signaling 6)
- ARL13A (ARF like GTPase 13A)
- POC1B (POC1 centriolar protein B)
- SHH (sonic hedgehog signaling molecule)
- CEP120 (centrosomal protein 120)
- INVS (inversin)
